Organism: Mus musculus
Source: Mouse Genome Informatics, Mammalian Phenotype annotations of single-gene genotypes

Genes whose perturbation gives this phenotype (11):
- Cripto (cripto, EGF-CFC family member): Cripto<tm1Mms>/Cripto<tm2Mms> PMID:16291788; Cripto<tm2Mms>/Cripto<tm2.1Mms> PMID:16291788
- Foxa2 (forkhead box A2): Foxa2<tm1Jrt>/Foxa2<tm1Jrt> PMID:8069909
- Foxh1 (forkhead box H1): Foxh1<tm1Jlw>/Foxh1<tm1Jlw> PMID:11358869
- Hes7 (hes family bHLH transcription factor 7): Hes7<tm1Kag>/Hes7<tm1Kag> PMID:15170214
- Ldb1 (LIM domain binding 1): Ldb1<tm1Lmgd>/Ldb1<tm1Lmgd> PMID:12490556
- Mib1 (MIB E3 ubiquitin protein ligase 1): Mib1<tm1Kong>/Mib1<tm1Kong> PMID:16000382
- Nodal (nodal growth differentiation factor): Nodal<tm1Mku>/Nodal<tm1.1Mku> PMID:11311163; Nodal<tm1Rob>/Nodal<tm2Rob> PMID:12091315
- Otx2 (orthodenticle homeobox 2): Otx2<tm1Sla>/Otx2<tm1Sla> PMID:8565836
- Pofut1 (protein O-fucosyltransferase 1): Pofut1<tm1Pst>/Pofut1<tm1Pst> PMID:12697902; Pofut1<tm2Pst>/Pofut1<tm1Pst> PMID:16227600
- Tbx6 (T-box 6): Tbx6<rv>/Tbx6<rv> PMID:4073528
- Vangl2 (VANGL planar cell polarity 2): Vangl2<Lp>/Vangl2<Lp> PMID:13435227

Phenotype: fused somites
a defect in which there is an appearance of a single enlarged somite resulting from partial or complete fusion of the two somitic anlage
Identifier: MP:0011733
Synonyms: fusion of somites; somite fusion
Parent terms: is a abnormal somite development
